GO term: norepinephrine metabolic process
Species: Bos taurus
Database: Gene Ontology annotations
Description: The chemical reactions and pathways involving norepinephrine, a hormone secreted by the adrenal medulla, and a neurotransmitter in the sympathetic peripheral nervous system and in some tracts in the central nervous system. It is also the demethylated biosynthetic precursor of epinephrine.
Identifier: GO:0042415
Synonyms: levarterenol metabolic process; levarterenol metabolism; noradrenaline metabolic process; noradrenaline metabolism; norepinephrine metabolism
Parent terms: is a catecholamine metabolic process
Child terms with annotated genes: norepinephrine biosynthetic process (4)
Aspect: biological process
Evidence codes: IEA electronic annotation

Genes annotated directly (1):
- EDNRA (endothelin receptor type A): involved in, IEA

Further genes annotated to more specific terms (4):
GATA3, DBH, TH, INSM1
